IMP salvage
Candida dubliniensis CD36, Gene Ontology annotations

Any process which produces inosine monophosphate from derivatives of it, without de novo synthesis.

Identifier: GO:0032264
Parent terms: is a IMP biosynthetic process; is a purine ribonucleotide salvage
Aspect: biological process
Evidence codes: IEA electronic annotation

Genes annotated directly (1):
- CD36_18110 (AMP deaminase): acts upstream of or within, IEA
